horsetail-astral microtubule organization
Schizosaccharomyces pombe, Gene Ontology annotations

A process that is carried out at the cellular level which results in the assembly, arrangement of constituent parts, or disassembly of the horsetail-astral array, a structure of astral microtubules that emanates from the spindle pole body during meiosis.

Identifier: GO:0032118
Synonyms: horsetail-astral microtubule array organization; horsetail-astral microtubule organisation
Parent terms: is a microtubule cytoskeleton organization; is a meiotic cell cycle process; part of dynein-driven meiotic oscillatory nuclear movement
Aspect: biological process
Evidence codes: EXP inferred from experiment; IMP mutant phenotype

Genes annotated directly (3):
- ase1 (antiparallel microtubule cross-linking factor Ase1): involved in, IMP PMID:15647375
- mcp6 (horsetail movement protein Hrs1/Mcp6): involved in, IMP PMID:16111942
- num1 (dynein-anchoring factor Num1): involved in, IMP PMID:16585273; EXP PMID:16624923; IMP PMID:25736293
